Organism: Homo sapiens
Source: Harmonizome dataset GeneRIF Biological Term Annotations
Set type: biological term
Association: gene-biological term associations from literature-supported statements describing functions of genes
Measurement: association by literature curation

Genes (226):
ABCC8, ABL1, ACAN, ACE, ACE2, ACTN3, ADH1B, ADIPOQ, ADRA2A, AGTR1, AKT1, APOA1, APOA5, APOC3, APOE, APP, ATF4, ATM, BANK1, BCR, BDNF, BMI1, BMP2, BMP4, CAMKMT,
CASP3, CASP8, CAV3, CCL19, CCL2, CCL20, CCL22, CCL5, CD33, CD40LG, CD46, CDKN1A, CFH, CHRNA3, CHRNA5, CMA1, CNTNAP5, COMT, CREB1, CSF2, CTLA4, CX3CL1, CXCL12, CXCL8, CYP2A6,
CYP2C19, DAXX, DOCK4, DPYD, DRD2, DRD4, EGF, EGFR, ERCC2, ESR1, F2, F2RL1, F8, FABP3, FCER1A, FGA, FGFR2, FLG, FMR1, FTO, FYN, G6PC2, GABRA1, GABRB2, GABRG1,
GABRG2, GCK, GCKR, GDF15, GFI1B, GH1, GLIPR1, GNB3, GPIHBP1, GSTM1, GSTP1, GSTT1, GSTT2, HFE, HJV, HLA-DRB1, HNF1B, HOXB13, HSPG2, HTR2A, HTR2C, HTR3A, HTRA1, ICAM1, ID1,
IFNA1, IGF2, IL11, IL4R, IL6, IRF5, IRGM, ITGA2, ITGA4, ITGB1, ITGB3, JAK2, KCNA3, KCNJ11, KCNJ2, LCN2, LEP, LEPR, LPL, LRP5, LRP8, LRRK2, MAP2, MAP3K1, MC1R,
MC4R, MDM2, MIR21, MMP3, MS4A2, MTHFD1, MTHFR, MTR, NAT1, NAT2, NDC80, NELL1, NEWENTRY, NFE2L2, NKX2-5, NOS3, NPPA, NPPB, NR3C1, NR3C2, OCIAD1, OGFR, OGG1, PCSK9, PDE8B,
PIK3CA, PLA2G7, PML, PNPLA3, POLG, PON1, PON2, PPARG, PPP1R1B, PRDX1, PRDX2, PRDX3, PRDX4, PREPL, PSMD9, PSMG1, PTEN, PTPN11, PTPN22, RELA, RET, RETN, RGS5, RNASEL, RPA1,
RPS6KA5, S100A9, SCN9A, SELE, SET, SGK3, SH2B1, SHH, SLC25A4, SLC45A2, SLC4A5, SLC6A3, SLC6A4, SLC9A7, SNCA, SOCS5, SOD1, SP100, SPAG5, SST, STAT3, STAT4, STX1A, TACR1, TERT,
TF, TG, TGFB1, TLR2, TLR4, TLR6, TLR8, TLR9, TNF, TNFRSF1A, TNFRSF4, TNFRSF6B, TNFSF12, TNNI3, TOX3, TP53, TP53BP1, TPH2, TWIST1, TXN2, UBE3A, UCHL1, UGT1A1, VDR, XRCC1,
YY1

Gene set: additive
